Compound: UBP 302
Species: Homo sapiens
Database: Probes & Drugs

Targets (10):
- GRIK1 (glutamate ionotropic receptor kainate type subunit 1): antagonist; biochemical pActivity 6.4
- CYP2C19 (cytochrome P450 family 2 subfamily C member 19): biochemical pActivity 7.0
- ALOX15 (arachidonate 15-lipoxygenase): biochemical pActivity 4.8
- CYP2C9 (cytochrome P450 family 2 subfamily C member 9): biochemical pActivity 5.2
- GRIK5 (glutamate ionotropic receptor kainate type subunit 5): biochemical pActivity 6.4
- GRIK3 (glutamate ionotropic receptor kainate type subunit 3): biochemical pActivity 5.4
- FBXO3 (F-box protein 3): biochemical pActivity 4.7
- HSD17B10 (hydroxysteroid 17-beta dehydrogenase 10): biochemical pActivity 4.4
- FFP: biochemical pActivity 4.25
- CYP2D6 (cytochrome P450 family 2 subfamily D member 6 (gene/pseudogene)): biochemical pActivity 4.7
